Organism: Danio rerio
Source: FishEnrichr library Phenotype GeneRIF Predicted zscore
Set type: genes predicted for the term from their co-expression with genes already linked to it

Genes (60):
lama5, cep72, frem1b, gli2a, serpinh1b, sycp1, nrarpa, dnaaf4, lmx1bb, pdgfrb, pkp2, stat6, cemip2, odad3, gli2b, dmrta2, cdon, klf4, notch3, cdkl1, lrp5, cyp26c1, foxc1b, cxcl18b, kdm6ba,
crispld2, boc, ttll3, fbn3, nrarpb, tgfb1a, arxa, col18a1a, hey1, vclb, notch2, ptch2, tp63, nr2e1, hapln1a, daw1, drc4, spry4, kif17, zbtb16a, klf6a, cfap53, cetn4, yap1, oc90,
ahi1, ephb4b, cc2d2a, gli1, piezo1, jdp2b, fgfr2, greb1, col4a6, her2

Gene list: Notch signaling pathway
